Glrx2
Mus musculus, miEAA, miRTarBase mature

microRNAs (30):
- mmu-miR-1896
- mmu-miR-295-3p
- mmu-miR-294-3p
- mmu-miR-290a-5p
- mmu-miR-3087-3p
- mmu-miR-1192
- mmu-miR-129-2-3p
- mmu-miR-129-1-3p
- mmu-miR-302a-3p
- mmu-miR-105
- mmu-miR-495-3p
- mmu-miR-3471
- mmu-miR-3470b
- mmu-miR-1981-5p
- mmu-miR-302d-3p
- mmu-miR-302b-3p
- mmu-miR-292a-5p
- mmu-miR-3064-5p
- mmu-miR-3060-3p
- mmu-miR-5125
- mmu-miR-1971
- mmu-miR-3085-3p
- mmu-miR-3090-3p
- mmu-miR-3086-3p
- mmu-miR-3069-3p
- mmu-miR-5114
- mmu-miR-291a-3p
- mmu-miR-1938
- mmu-miR-3110-5p
- mmu-miR-129-5p
